GO term: regulation of microtubule polymerization or depolymerization
Species: Canis lupus familiaris
Database: Gene Ontology annotations
Description: Any process that modulates the frequency, rate or extent of microtubule polymerization or depolymerization by the addition or removal of tubulin heterodimers from a microtubule.
Identifier: GO:0031110
Parent terms: is a regulation of microtubule cytoskeleton organization
Regulates: regulates microtubule polymerization or depolymerization
Child terms with annotated genes: negative regulation of microtubule polymerization or depolymerization (26); positive regulation of microtubule polymerization or depolymerization (21); regulation of microtubule polymerization (33); regulation of microtubule depolymerization (24)
Aspect: biological process
Evidence codes: IBA biological aspect of ancestor; IEA electronic annotation

Genes annotated directly (5):
- SKA1 (spindle and kinetochore associated complex subunit 1): involved in, IBA; IEA
- GAS2L2 (growth arrest specific 2 like 2): involved in, IBA; IEA
- SKA3 (spindle and kinetochore associated complex subunit 3): involved in, IEA
- GAS2L1 (growth arrest specific 2 like 1): involved in, IBA; IEA
- STMN1 (stathmin 1): involved in, IEA

Genes annotated directly: involved in, IBA (8):
A0A8I3MHE3, A0A8I3MRE1, A0A8I3NPG2, A0A8I3P3I5, LOC100682736, LOC102152698, MAPRE1, MAPRE3

Genes annotated directly: involved in, IEA; IBA (5):
- LOC119865728 (stathmin-3-like)
- STMN2 (stathmin 2)
- STMN3 (stathmin 3)
- STMN4 (stathmin 4)
- STMND1 (stathmin domain containing 1)

Further genes annotated to more specific terms (50):
- ABL1 (ABL proto-oncogene 1, non-receptor tyrosine kinase)
- ANKRD53 (ankyrin repeat domain 53)
- APC (APC regulator of WNT signaling pathway)
- APC2 (APC regulator of WNT signaling pathway 2)
- ARHGEF2 (Rho/Rac guanine nucleotide exchange factor 2)
- ATXN7 (ataxin 7)
- BMERB1 (bMERB domain containing 1)
- CAMSAP1 (calmodulin regulated spectrin associated protein 1)
- CAMSAP2 (calmodulin regulated spectrin associated protein family member 2)
- CAMSAP3 (calmodulin regulated spectrin associated protein family member 3)
- CDH5 (cadherin 5)
- CDK5RAP2 (CDK5 regulatory subunit associated protein 2)
- CKAP2 (cytoskeleton associated protein 2)
- CKAP5 (cytoskeleton associated protein 5)
- CLASP1 (cytoplasmic linker associated protein 1)
- CLASP2 (cytoplasmic linker associated protein 2)
- CLIP1 (CAP-Gly domain containing linker protein 1)
- CLIP3 (CAP-Gly domain containing linker protein 3)
- DCTN1 (dynactin subunit 1)
- DRG1 (developmentally regulated GTP binding protein 1)
- EML2 (EMAP like 2)
- FES (FES proto-oncogene, tyrosine kinase)
- GBA2 (glucosylceramidase beta 2)
- GIT1 (GIT ArfGAP 1)
- HSPA1A (heat shock protein 70)
- INPP5J (inositol polyphosphate-5-phosphatase J)
- KATNB1 (katanin regulatory subunit B1)
- KIF21A (kinesin family member 21A)
- LOC475831 (myomegalin-like)
- MAP1A (microtubule associated protein 1A)
- MAP1B (microtubule associated protein 1B)
- MAP1S (microtubule associated protein 1S)
- MAP2 (microtubule associated protein 2)
- MAP4 (microtubule associated protein 4)
- MAPT (microtubule associated protein tau)
- NAV3 (neuron navigator 3)
- NME7 (NME/NM23 family member 7)
- NUMA1 (nuclear mitotic apparatus protein 1)
- OCLN (occludin)
- PDE4DIP (phosphodiesterase 4D interacting protein)
- PSRC1 (proline and serine rich coiled-coil 1)
- RPS3 (ribosomal protein S3)
- SLAIN1 (SLAIN motif family member 1)
- SLAIN2 (SLAIN motif family member 2)
- SNCA (synuclein alpha)
- SPAST (spastin)
- TBCD (tubulin folding cofactor D)
- TPX2 (TPX2 microtubule nucleation factor)
- TTBK2 (tau tubulin kinase 2)
- TUBB4A (tubulin beta 4A class IVa)
